GO term: response to growth hormone
Species: Mus musculus
Database: Gene Ontology annotations
Description: Any process that results in a change in state or activity of a cell or an organism (in terms of movement, secretion, enzyme production, gene expression, etc.) as a result of a growth hormone stimulus. Growth hormone is a peptide hormone that binds to the growth hormone receptor and stimulates growth.
Identifier: GO:0060416
Synonyms: response to growth hormone stimulus
Parent terms: is a response to peptide hormone
Child terms with annotated genes: cellular response to growth hormone stimulus (20)
Aspect: biological process
Evidence codes: IEA electronic annotation; IMP mutant phenotype; ISO sequence orthology; ISS sequence or structural similarity

Genes annotated directly (5):
- Abcc2 (ATP-binding cassette, sub-family C member 2): acts upstream of or within, IMP (occurs in hepatocyte) PMID:16537972; ISS (occurs in hepatocyte) PMID:16537972
- Akt1 (Akt serine/threonine kinase 1): involved in, ISS
- Cacybp (calcyclin binding protein): involved in, ISO
- Igfbp5 (insulin-like growth factor binding protein 5): involved in, ISS
- Irf1 (interferon regulatory factor 1): involved in, ISO

Genes annotated directly: involved in, IEA (7):
Ass1, Cps1, F7, Ghsr, Hmgcs2, Phex, Pnpt1

Further genes annotated to more specific terms (20):
A1bg, Cul5, Gh, Ghr, Igf1, Jak1, Jak2, Jak3, Pik3r1, Ptk2, Pxn, Rnf7, Shoc2, Socs2, Star, Stat3, Stat5a, Stat5b, Stat6, Tyk2
